Gene set: recurrent otitis media
Species: Homo sapiens
Database: Harmonizome dataset HPO Gene-Disease Associations
Description: Increased susceptibility to otitis media, as manifested by recurrent episodes of otitis media. (Human Phenotype Ontology, HP_0000403)
Link: http://compbio.charite.de/hpoweb/showterm?id=HP:0000403
Set type: phenotype
Association: gene-phenotype associations by mapping disease genes to disease phenotypes
Measurement: association by data aggregation

Genes (43):
ACP5 BLNK CCDC40 CD19 CD3D CD3E CD79A CD79B CFAP298 CFI COL2A1 DHCR7 DNAAF1 DNAAF11 DNAAF5 DNAI2 DRC1 DRC2 FCGR3A FGFR3 FLNA GNPTAB HYAL1 HYDIN ICOS
IDS IGHM JAGN1 KMT2D LBR LRBA MGP NAA10 ODAD1 ODAD2 PCYT1A SPAG1 SRCAP TNFRSF13B TP63 UNC119 USB1 ZMYND10
